GO term: positive regulation of glutamate uptake involved in transmission of nerve impulse
Species: Rattus norvegicus
Database: Gene Ontology annotations
Description: Any process that activates, maintains or increases the frequency, rate or extent of the directed movement of L-glutamate into a neuron or glial cell.
Identifier: GO:0051951
Synonyms: positive regulation of glutamate reuptake; positive regulation of glutamate uptake involved in conduction of nerve impulse; up regulation of glutamate uptake during transmission of nerve impulse; up-regulation of glutamate uptake during transmission of nerve impulse; upregulation of glutamate uptake during transmission of nerve impulse
Parent terms: is a positive regulation of L-glutamate import across plasma membrane; is a positive regulation of neurotransmitter uptake; is a regulation of glutamate uptake involved in transmission of nerve impulse
Regulates: positively regulates glutamate reuptake
Aspect: biological process
Evidence codes: IEA electronic annotation; ISO sequence orthology; ISS sequence or structural similarity

Genes annotated directly (2):
- Itgb1 (integrin subunit beta 1): acts upstream of or within, ISO
- Slc17a8 (solute carrier family 17 member 8): involved in, ISS; IEA; ISO
